Setd5 (SET domain containing 5)
Mus musculus, ChIP-Atlas target genes

Method: ChIP-seq peaks within 1 kb of the transcription start site, averaged over public experiments; at most 1,000 genes are listed

Genes ranked by mean peak score (4):
Oasl1, Sspn, Asmt, Sema3a
